# positive regulation of calcium ion import (GO:0090280)

Organism: Mus musculus
Source: miEAA, GO Annotations indirect mature

microRNAs (39):
- mmu-let-7b-5p
- mmu-miR-101b-3p
- mmu-miR-122-5p
- mmu-miR-124-3p
- mmu-miR-125b-2-3p
- mmu-miR-140-5p
- mmu-miR-149-5p
- mmu-miR-150-5p
- mmu-miR-15a-5p
- mmu-miR-17-5p
- mmu-miR-1894-3p
- mmu-miR-1943-5p
- mmu-miR-1970
- mmu-miR-210-3p
- mmu-miR-224-5p
- mmu-miR-27b-3p
- mmu-miR-29a-3p
- mmu-miR-29b-1-5p
- mmu-miR-30a-5p
- mmu-miR-30b-5p
- mmu-miR-30c-5p
- mmu-miR-30d-5p
- mmu-miR-30e-5p
- mmu-miR-31-5p
- mmu-miR-320-3p
- mmu-miR-33-5p
- mmu-miR-340-5p
- mmu-miR-3470b
- mmu-miR-34b-5p
- mmu-miR-384-5p
- mmu-miR-466d-5p
- mmu-miR-466i-5p
- mmu-miR-466k
- mmu-miR-466l-5p
- mmu-miR-5128
- mmu-miR-599
- mmu-miR-654-3p
- mmu-miR-875-3p
- mmu-miR-9-5p
